# modulation of process of another organism

Organism: Pseudomonas aeruginosa PAO1
Source: Gene Ontology annotations
Aspect: biological process
Evidence codes: IMP mutant phenotype

A process in which an organism effects a change in a biological process in another organism.

Genes annotated directly (1):
- gacA (response regulator GacA): involved in, IMP in interaction with taxon 6239 PMID:25274306

Further genes annotated to more specific terms (4):
aprA, eta, lpdG, prpL

Identifier: GO:0035821
Synonyms: modification of morphology or physiology of other organism; modulation of process of other organism
Parent terms: is a biological process involved in interspecies interaction between organisms
Child terms with annotated genes: symbiont-mediated perturbation of host process (4)
